Transcription factor: ZBED1 (zinc finger BED-type containing 1)
Species: Homo sapiens
Database: ChEA3, Enrichr query co-occurrence library
Content: the 300 genes that most often appear with the factor in gene lists submitted for enrichment analysis

Co-occurring genes (292):
NCOA3, BHLHE40, PXDN, EGR1, CTDSP2, EPRS1, ITM2C, CEBPB, TXNIP, HOOK2, ID2, FOS, SLC38A1, CD99, ADM, AURKB, STAT1, LRIG1, DDIT4, SGK1, IRF1, KLF6, IER3, SOX4, DPYSL2,
CCND1, CEBPD, CFLAR, MYH9, MARCKSL1, TIMP1, TNS3, ANXA1, DDR2, NIBAN1, JUN, MT2A, AP1S2, CSTB, NFKBIA, PKN1, STAT3, ID3, MARCKS, WARS1, VCAN, HSPA1A, BTG1, VIM, NAMPT,
TRIB1, RXRA, ID1, NFKB1, ISG15, MRPS7, MX1, PRNP, IFITM3, MT1X, JUND, CTSB, MLF2, ANXA2, MYC, CDKN1A, THBS1, ACTB, S100A10, TGFBI, IRF9, EFNA2, AHR, SERPINB8, SEC14L2,
MYOF, IGFBP4, SMAD3, SLC25A6, GNPDA1, XBP1P1, ATP1B1, MAFB, ABCA1, CITED2, TIMP3, RHOB, ISG20, CD44, GBP2, DNPEP, PRKCSH, ARID5B, DUSP12, CYP1B1, HSPB1, LDLR, LAMP2, BASP1, TCF7L2,
S100A4, TRAF3, TPM1, SOD2, FTH1, LYN, GRN, H1-0, IFIT1, AHNAK, PDPK1, ATF3, STOM, POLR1B, TUBB2A, FN1, SLC7A5, LGALS1, PSMB8, FEM1C, IFITM2, HOOK1, ZFHX3, ACTG1, TFRC,
ETS2, DUSP5, GBP1, PARP12, NDRG1, CTSD, TSC22D3, SQSTM1, TIMP2, DDOST, H2AC6, CXCL8, DUSP6, SLC38A2, ELF4, HSPA8, CD24, JUNB, HIF1A, B2M, ALDH2, POLR1G, ACTN1, IGF2R, PDLIM1,
MVP, RGS2, IFITM1, IRS2, MYD88, FOXO3, TNFAIP3, BCL6, NRIP1, TNFRSF12A, TGIF1, CAV1, BST2, LGALS3BP, GATD3, GDF15, MTCH1, TENT5A, STAT2, SMIM29, BTG2, MSN, JUP, CAVIN1, FOXC1,
IFIT3, NFE2L2, IFI44, HERC5, ZFP36, PGK1, FADS1, GLUL, TNFSF10, CHST15, IRF7, CEMIP2, IFI6, CD55, SERPINE1, FOXO1, PHGDH, CCL2, H1-2, RAB31, SLC22A5, HHAT, UBE2L6, ADAR, TAGLN,
PHLDA1, DHRSX, ASMTL, CCN2, TRIM8, PFKFB3, ZNFX1, CKAP4, CTSL, F2R, LPP, GPNMB, SLC7A11, YBX1, PALLD, GJA1, ATF4, PARP14, IFI16, MELTF, IFI35, ALDOC, ZFP36L1, ITM2B, CELSR1,
FKBP5, OPTN, KYNU, B4GALT5, MRPS12, EMP3, PLSCR1, NINJ1, TUBA1A, ZFP36L2, RNF213, PLPPR3, SPRY2, CYBRD1, NFIB, DHCR24, LDHA, ALDOA, HMGB2, EEF1A1, PSMB9, MT1F, CCN1, TBL1X, JARID2,
CXCR4, TUBA4A, TFPI, MCL1, PRSS23, EEF2, IGFBP3, ACTA2, FASN, ERAP2, SCARB2, INSIG1, TGFBR2, ITGB2, HFE, FDFT1, TYMP, LITAF, RAB9A, NCOR2, S100A6, GNAS, ANXA5, TYMS, UBC,
LASP1, LGALS3, NEURL1, DHRS3, CEBPA, IRAK1, MAGT1, YWHAZ, LY6E, TUBA1B, EIF4B, IMPA2, PLAAT4, MRTFA, KLF4, PSME1, EIF4A2
